GO term: negative regulation of cytokinesis
Species: Dictyostelium discoideum
Database: Gene Ontology annotations
Description: Any process that stops, prevents, or reduces the frequency, rate or extent of the division of the cytoplasm of a cell, and its separation into two daughter cells.
Identifier: GO:0032466
Synonyms: down regulation of cytokinesis; down-regulation of cytokinesis; downregulation of cytokinesis
Parent terms: is a negative regulation of cell cycle process; is a regulation of cytokinesis; is a negative regulation of cell division
Regulates: negatively regulates cytokinesis
Aspect: biological process
Evidence codes: IMP mutant phenotype

Genes annotated directly (1):
- rasB (Ras GTPase): involved in, IMP PMID:24986648
